GO term: chromosome, centromeric region
Species: Dictyostelium discoideum
Database: Gene Ontology annotations
Description: The region of a chromosome that includes the centromeric DNA and associated proteins. In monocentric chromosomes, this region corresponds to a single area of the chromosome, whereas in holocentric chromosomes, it is evenly distributed along the chromosome.
Identifier: GO:0000775
Synonyms: centromere complex; chromosome, centric region
Parent terms: is a chromosomal region
Child terms with annotated genes: condensed chromosome, centromeric region (33); pericentric heterochromatin (3); chromosome, centromeric core domain (2)
Aspect: cellular component
Evidence codes: IBA biological aspect of ancestor; IDA direct assay; IEA electronic annotation; ISS sequence or structural similarity

Genes annotated directly (4):
- DDB_G0271400 (hypothetical protein): is active in, IBA
- DDB_G0289421 (hypothetical protein): is active in, IBA | located in, IEA
- DDB_G0293620 (hypothetical protein): located in, IDA (existence starts and ends during mitotic telophase) PMID:19466752
- kif4 (kinesin family member 4): located in, ISS

Genes annotated directly: located in, IEA (7):
aurK, DDB_G0279553, DDB_G0284147, DDB_G0291285, icpA, ndc80, spc25

Further genes annotated to more specific terms (31):
- DDB_G0273727 (DNA-binding HORMA domain-containing protein)
- nudE (Lis-interacting protein)
- DDB_G0279531 (hypothetical protein)
- eb1 (microtubule-associated protein EB1)
- bub1 (BUB family protein kinase)
- DDB_G0287675 (hypothetical protein)
- H3a (histone H3)
- DDB_G0278431 (hypothetical protein)
- hcpC (HP1-like protein)
- H3v2 (histone H3 domain-containing protein)
- DDB_G0279597 (hypothetical protein)
- DDB_G0278701 (condensin-2 complex subunit D3)
- hcpB (HP1-like protein)
- mad1 (mitotic spindle assembly checkpoint protein 1)
- bub3 (WD40 repeat-containing protein)
- DDB_G0278587 (hypothetical protein)
- prpf4B (DYRK family protein kinase)
- H3b (histone H3)
- H3c (histone H3)
- H3v1 (histone H3 domain-containing protein)
- mps1 (TTK family protein kinase)
- plk (polo family protein kinase)
- DDB_G0276805 (hypothetical protein)
- tacc1 (transforming acidic coiled-coil-containing protein)
- DDB_G0288367 (hypothetical protein)
- DDB_G0270150 (centrosomal protein 103 kDa)
- mtaA (XMAP215 family protein)
- DDB_G0293984 (condensin-2 complex subunit D3)
- DDB_G0273201 (DNA-binding HORMA domain-containing protein)
- hcpA (HP1-like protein)
- DDB_G0295735 (transmembrane protein)
